GO term: barbed-end actin filament uncapping
Species: Macaca mulatta
Database: Gene Ontology annotations
Description: The removal of capping protein from the barbed (or plus) end of actin filaments to free the ends for addition, exchange or removal of further actin subunits.
Identifier: GO:0051638
Synonyms: barbed end actin filament uncapping; barbed end F-actin uncapping; barbed-end F-actin uncapping; plus end actin filament uncapping; plus end F-actin uncapping; plus-end actin filament uncapping
Parent terms: is a actin filament uncapping
Aspect: biological process
Evidence codes: IEA electronic annotation

Genes annotated directly (1):
- CARMIL1 (capping protein regulator and myosin 1 linker 1): involved in, IEA
